# ZNF436 (zinc finger protein 436)

Organism: Homo sapiens
Source: ChEA3 tissue library, liver
Content: genes co-expressed with the factor in samples of this tissue

Co-expressed genes (300):
WNT5A, RECK, FBN1, COL5A1, CCDC80, RP11-339B21.8, SAMTOR, SEMA5A, IRX2, TMTC2, ATP2B4, SNAI2, IRX2-DT, SLITRK6, EFS, CERCAM, JPH2, GRHL2, MARVELD1, DSC3, TBX18, SEMA3C, CCNG2, VGLL3, OVCH2,
TIMP3, OR2T10, RPL29P19, TMEM43, PTGES, CACNA2D3, SMCO3, MOXD1, ADAMTS6, KRT223P, RBFOX2, KRT6A, OSR1, OR2T5, COL1A2, NTF4, MXRA8, DSG3, KRT5, BMP1, LAYN, ASAP3, STXBP6, ATP10D, TENT5B,
CPXM2, CDON, CORO6, BNIPL, SLC27A6, OR7C1, UBL3, MNMIP1, NFATC4, GALNT7, ITGB6, A2ML1, ZNF827, COL17A1, ZNF395, AHNAK2, ZBTB4, LAMA3, WFDC6, PRR15, GREB1L, SLC2A1, CDSN, OR2T35, XG,
ERCC6, BEAN1, AC087650.1, CCDC89, ST6GALNAC3, THBS3, L1TD1, ANXA8, ALCAM, NME2P1, NRCAM, B3GNT9, TANC2, SERTAD4, XAGE2, KRT24, METTL21C, CTB-60B18.22, SRGAP2, WWC3, WNT2, PKP1, PTK7, DESI2, CD248,
MAML2, KCTD4, C8orf58, ITGAV, KCTD16, KCNMB4, NYNRIN, PORCN, PAM, GRAMD2A, KRT17P1, MFAP5, ADAMTS2, PROM2, FAP, SRGAP2C, ANXA8L1, ZBTB47, KCTD1, CHST2, GASK1B, PYGO1, IRX1, GCNT1, VLDLR,
KRTAP2-3, P2RX2, RP11-807H22.6, NEK7, EMILIN2, GPR78, LYPD3, LRRTM3, RP5-1155K23.4, FGF11, THBS1, NREP, TGM1, CLEC1A, RNF145, SLC1A6, JCAD, S1PR3, ARMCX2, GJA5, RHOBTB3, UBASH3B, ANXA1, TNS4, GPX8,
SPEG, OR7E155P, CASQ1, KRT14, TCEAL3, SPINT3, KDM5B, VTCN1, GOPC, EPN2, SSTR4, MXRA7, ASAP2, NSG1, SLC35E2B, MEIS3, SECISBP2L, SPARC, CFAP300, KLK3, PHKA1, MB21D2, ERVV-1, TPBG, POU3F1,
PFN2, PAFAH1B1, FUT8, ZBED2, GOLGA6L2, CADPS2, PPFIA4, RP5-981L23.2, STYK1, MBTPS1, GRAMD2B, OR10A3, FSTL1, PXN, TENM3, DOCK9, CCN1, CYP26B1, OXSR1, SCEL, FZD1, SGCG, COL3A1, PIP5K1A, PDCD6IP,
TCP11L1, GALNT6, GABRP, PSG5, P3H3, IKZF2, CITED2, KANK4, COL12A1, ANKFN1, NIPAL3, GATA3, C22orf23, TRERF1, BNC2, VEZF1, RP11-686D22.7, UCN2, ZC3H12C, RP11-438L7.3, RP5-944M2.4, COG6, NRK, COL7A1, RAB23,
AC004870.5, LAMC2, FN1, CNPY4, MFAP2, TGFBI, OR7E91P, MXRA5, TP53BP1, DEFB4A, RNF217, SLC18A3, MARCHF10, LIMA1, CMKLR2, TEAD3, CRISPLD2, SLC39A2, FBLN2, ENPP1, MGAM, YWHAQ, EXOC1, OR14I1, C5orf46,
EFEMP2, SMG6, SACK1B, MPZL1, PLA2G4A, ANKIB1, ANKRD50, PIAS3, PLEKHA2, NIBAN2, CGB7, IGFBP3, PRELID2P1, CHD3, SLK, ZNF354C, APPBP2, ADAM10, NOG, IVL, TCEAL4, COL16A1, ESYT2, NOD2, CHCHD3P1,
CAPRIN1, ABI3BP, PTPN21, NLGN2, EXOC4, RP11-60C6.8, ARMCX1, BOLA3P2, POLR2M, AHNAK, OR2W5, PRDM4, CTIF, GSK3B, KCNIP4, SMIM17, CD109, GLT8D2, XXYLT1, AC234582.2, OPTC, TNNT3, CLXN, PTPN14, NECTIN4
